# regulation of cell motility (GO:2000145)

Organism: Danio rerio
Source: FishEnrichr library GO Biological Process 2018
Set type: genes annotated to a Gene Ontology biological process

Genes (47):
amot, amotl1, amotl2a, amotl2b, anxa5b, cfap20, churc1, cngk, dkk1b, dnd1, gpc4, hace1, mylka, plxna1a, plxna1b, plxna2, plxna3, plxna4, plxnb1a, plxnb1b, plxnb2a.1, plxnb2b, plxnb3, plxnc1, rhoaa,
rhoab, rhoac, rhoca, rhocb, rhof, rnd1a, rnd1b, rnd2, rnd3a, rnd3b, robo4, si:ch211-127b11, si:dkey-183c2, sst1.1, sst2, sst6.1, sst6.2, tmsb, tmsb1, tmsb2, tmsb4x, zeb1b
